KLHL25 (Homo sapiens): relations recorded in curated interaction databases

KLHL25 interacts with ACLY (BioGRID) [PMID 27664236, 33961781]; ARIH1 (BioGRID) [PMID 27565346]; BACH2 (BioGRID) [PMID 33961781]; CUL1 (IntAct) [PMID 30190310]; CUL3 (IntAct/BioGRID) [PMID 21145461, 22578813, 27664236, 28514442, 30190310, 33130828 and 4 more]; EIF4EBP1 (BioGRID) [PMID 22578813]; ELOB (BioGRID) [PMID 31253590]; EMID1 (IntAct/BioGRID) [PMID 26186194, 28514442, 33961781]; ENC1 (IntAct/BioGRID) [PMID 28514442, 30190310, 33961781]; FBXL17 (IntAct) [PMID 30190310]; HSP90AA1 (BioGRID) [PMID 22939624]; HSP90AB1 (IntAct) [PMID 22939624]; IGFN1 (BioGRID) [PMID 33961781]; KLHL13 (IntAct) [PMID 30190310]; KLHL26 (IntAct) [PMID 30190310]; KLHL9 (IntAct) [PMID 30190310]; MID1IP1 (BioGRID) [PMID 33961781]; NUDCD3 (IntAct) [PMID 25036637]; PCGF2 (IntAct/BioGRID) [PMID 28514442, 33961781]; PSG1 (IntAct/BioGRID) [PMID 28514442, 33961781]; PTPN14 (IntAct) [PMID 22810586]; RPS6KA2 (BioGRID) [PMID 33961781]; SUGT1 (IntAct) [PMID 25036637]; TOP3B (BioGRID) [PMID 35748872].
KLHL25 is in a complex with CUL3 (IntAct/CORUM) [PMID 14681455, 22578813, 24959344, 29249570, 34491895, 35580799]; RBX1 (IntAct) [PMID 14681455, 24959344, 29249570, 34491895, 35580799].